# MAP10

Organism: Homo sapiens
Source: miEAA, miRTarBase mature

microRNAs (7):
hsa-miR-140-3p, hsa-miR-424-3p, hsa-miR-449b-3p, hsa-miR-4684-5p, hsa-miR-5007-3p, hsa-miR-548ad-3p, hsa-miR-550b-3p
